# Squamous Cell Neoplasms

Organism: Homo sapiens
Source: DisGeNET, all sources
Class: Neoplastic Process

Score 0.3 or more (3):
- TP63 (tumor protein p63)
- BRCA2 (BRCA2 DNA repair associated)
- CHEK2 (checkpoint kinase 2)

Score below 0.1, mostly text-mined (19):
- TP53 (tumor protein p53)
- CCND1 (cyclin D1)
- BIRC5 (baculoviral IAP repeat containing 5)
- ATP2A2 (ATPase sarcoplasmic/endoplasmic reticulum Ca2+ transporting 2)
- ATP2A3 (ATPase sarcoplasmic/endoplasmic reticulum Ca2+ transporting 3)
- BCL2 (BCL2 apoptosis regulator)
- CRP (C-reactive protein)
- CYP2E1 (cytochrome P450 family 2 subfamily E member 1)
- DVL1 (dishevelled segment polarity protein 1)
- GSTM1 (glutathione S-transferase mu 1)
- IL10 (interleukin 10)
- NME1 (NME/NM23 nucleoside diphosphate kinase 1)
- PTH (parathyroid hormone)
- PTGS2 (prostaglandin-endoperoxide synthase 2)
- TOP1 (DNA topoisomerase I)
- TP73 (tumor protein p73)
- VDR (vitamin D receptor)
- VEGFA (vascular endothelial growth factor A)
- TCEAL1 (transcription elongation factor A like 1)

UMLS: C0206720
